Organism: Homo sapiens
Source: PanglaoDB
Organ: Placenta
Germ layer: Trophoblast

Other markers (13):
H19, DKKL1, DIO3, DUSP9, LDOC1, BATF3, TFRC, MBNL3, PHLDA2, SCT, KRT23, PRSS8, LAS1L

Cell type: Undefined placental cells
